Organism: Homo sapiens
Source: Enrichr library Enrichr Submissions TF-Gene Coocurrence
Set type: genes that most often occur with a transcription factor in gene lists submitted by users
Resource: http://amp.pharm.mssm.edu/Enrichr

Genes (299):
PDPK1, NUCLEOLIN, ANP32B, RPLP0, UBE2H, BCL6, DYNLL1, ZFP36L1, MCM7, HSP90AB1, PTGES3, RPS25, SNCA, RPSA, CTDSP2, RPS23, EEF1B2, SLC20A1, DLC1, TMSB10, RPS21, ITM2B, FOXO3, YBX1, MT2A,
RPL3, DDX5, HSP90B1, H1-0, POLR1G, IFITM3, HMGB2, ATP5F1B, DNAJA1, CEBPB, MARCKS, YWHAH, BHLHE40, CKB, RPL7, MIF, TUBA4A, EGR1, IER3, GABARAPL2, MRTFA, GLUL, MGST3, YWHAQ, RPS20,
DPYSL2, GPX4, TUBB2A, DNPEP, HSPB1, TAX1BP1, RPS19, NAP1L1, TMEM59, NPM1, RPS9, PFN1, RPL11, RPS5, SLC25A3, ODC1, EPRS1, HOOK1, MRPS7, RPL15, LRIG1, LGALS3, ATF4, RPL8, TMBIM6,
RPL31, SDCBP, MCL1, RPS14, CREG1, PRG2, RPS10, PRNP, SORL1, ANXA1, PGK1, JUNB, HSPA5, DUSP1, UBB, CCNI, GLRX5, KLF2, HNRNPA2B1, RPL22, CA2, SOX4, RPS15A, PTTG1IP, EIF4B,
ZFP36L2, ANXA2, DHX15, EEF2, LDHA, IFITM2, PXDN, B2M, CCND2, HBP1, STOM, PARP1, FTH1, HOOK2, AURKB, MXI1, ID2, YPEL5, SELENBP1, PIM1, JUND, RPL4, GABARAPL1, HECA, CIRBP,
KPNA2, KLF6, CD9, ATP1B1, BTG1, OAZ1, NDRG1, SGK1, TAGLN2, TRAF3, BASP1, EIF3L, TUBB, NOP53, ASNS, ALDOA, POLR1B, HSPA8, RTN4, NAPSA, BNIP3L, GADD45A, CD24, PTMA, EIF1,
THBS1, YBX3, RPL19, AHNAK, RPL13A, PDCD4, SQSTM1, VIM, PABPC1, TUBA1B, BPGM, EZR, GPX1, CFL1, LGALS1, RPS18, ATP5F1A, RPL23, NPC2, GUK1, COLEC11, RPS3, CITED2, TPI1, DDIT4,
RPS29, TSC22D3, LASP1, MRPL41, EIF4G2, KLF9, TOMM20, ANK1, MCM6, SLC7A5, RPL35, LDHB, BCL2L1, YWHAZ, JUN, RPS15, MAP1LC3B, HNRNPAB, TFRC, GNAS, RPL37A, HSPH1, CD47, PRDX1, SARAF,
TUBA1A, TUBA1C, SLC25A37, COX4I1, NUDT4, GAPDH, TENT5C, RPL12, TUBB4B, SLC2A1, ENO1, MYC, PKN1, NFKBIA, RACK1, SLC2A3, DSTN, ISG20, RPS24, PRDX2, OPTN, RGS2, GPI, UBC, S100A10,
RPL9, SET, RPL18, PRDX6, HSPD1, PNRC1, S100A6, DDOST, RPS2, TPT1, RPS11, XBP1, CDKN1B, SLC25A5, CD44, NCOA3, DEK, H2AZ1, ULK1, MYH9, YPEL3, SLC38A2, H3-3B, HSP90AA1, CHEK2,
EEF1A1, ACTG1, FOS, CSTB, PKM, EIF4A1, CD55, CALM1, ID3, BSG, ITM2C, BLVRB, CST3, ZFAND5, EIF4A2, RAN, LITAF, CALM2, BTG2, RPS6, ARF4, TSC22D1, MLF2, ADIPOR1, DAZAP2,
SNX3, GRN, DDR2, TXNIP, H1-2, MRPS12, CTSB, RPS13, CELSR1, HDGF, SAT1, RPL5, SLC25A39, DUSP6, WBP2, APP, UCP2, CDKN1A, ACTB, LY6E, RPL10A, PSAP, NCOA4, HNRNPU

Gene list: MKRN1
